Organism: Mus musculus
Source: miEAA, Cellular miRNAome Highly expressed mature

microRNAs (17):
mmu-let-7c-5p mmu-miR-100-5p mmu-miR-10a-5p mmu-miR-10b-5p mmu-miR-125a-5p mmu-miR-125b-5p mmu-miR-127-3p mmu-miR-143-3p mmu-miR-145a-5p mmu-miR-191-5p mmu-miR-21a-5p mmu-miR-22-3p mmu-miR-23a-3p mmu-miR-24-3p mmu-miR-26a-5p mmu-miR-92a-3p mmu-miR-99b-5p

microRNA set: Highly expressed in Mesenchymal stromal cell
